Pseudoaneurysm
Homo sapiens, Human Phenotype Ontology gene annotations

A contained rupture of an artery with a disruption in all 3 layers of the arterial wall.

Identifier: HP:0031625
Parent terms: is a Vascular dilatation

Genes with this phenotype in their diseases (2):
- EXT1 (exostosin glycosyltransferase 1): Multiple osteochondromas (ORPHA:321, very rare)
- EXT2 (exostosin glycosyltransferase 2): Multiple osteochondromas (ORPHA:321, very rare)
